Organism: Canis lupus familiaris
Source: Gene Ontology annotations
Aspect: biological process
Evidence codes: IBA biological aspect of ancestor; IEA electronic annotation; ISS sequence or structural similarity

Genes annotated directly (6):
- GUCY1A1 (guanylate cyclase 1 soluble subunit alpha 1): involved in, IEA; IBA
- GUCY1B1 (guanylate cyclase 1 soluble subunit beta 1): involved in, IEA; ISS
- GUCY2D (guanylate cyclase 2D, retinal): involved in, IEA; IBA
- GUCY2F (guanylate cyclase 2F, retinal): involved in, IEA; IBA
- NPPA (natriuretic peptide A): acts upstream of, ISS | involved in, IBA; IEA
- NPPB (natriuretic peptide B): acts upstream of, ISS | involved in, IBA; IEA

Genes annotated directly: involved in, IBA; IEA (4):
NPR2 NPR1 GUCY2C NPPC

Genes annotated directly: involved in, IEA (4):
A0A8I3NAZ1, A0A8I3NGE7, A0A8I3PI79, GUCY1A2

GO term: cGMP biosynthetic process
The chemical reactions and pathways resulting in the formation of cyclic GMP, guanosine 3',5'-phosphate.
Identifier: GO:0006182
Synonyms: cGMP anabolism; cGMP biosynthesis; cGMP formation; cGMP synthesis
Parent terms: is a purine ribonucleotide biosynthetic process; is a cyclic nucleotide biosynthetic process; is a cGMP metabolic process
